microRNA set: deoxyribose phosphate catabolic process
Species: Homo sapiens
Database: miEAA, miRPathDB GO Biological process mature

microRNAs (1):
- hsa-miR-215-5p
